Set: HOP-62
Species: Homo sapiens
Database: Enrichr library DepMap WG CRISPR Screens Sanger CellLines 2019
Set type: genes whose CRISPR knockout reduces the fitness of a cancer cell line
Resource: https://depmap.org/

Genes (126):
MRPL54, STEEP1, PDCD5, COX19, PPP3CB, MBTPS1, PTMS, COX7C, EEF1G, CYP3A43, RCOR1, MAGED4B, PPP2R2A, ATP5PF, NAE1, MRPS5, PHGR1, SCAP, ELAVL1, ZCRB1, HNRNPM, H2AC12, PGBD3, MYL12A, MIX23,
PPP2CA, CSTA, NOMO1, HSCB, PITRM1, BNIP3, PRKRIP1, PSMG2, EIF2B1, FCER1A, ZMAT5, KRAS, CRLS1, GPHRB, MROH9, PIGW, PAPOLA, ZBED11, LAGE3, ATP5F1B, LLPH, FXN, BTAF1, CEP290, PRKAG1,
DDX51, TAS2R43, HMGN2, MAP3K7, RAD52, HEPN1, ICE2, UBE2H, TSLIG3B, IQCB1, KRTAP9-2, ARHGAP11B, PSMG1, FBXO42, RGS13, MGAT4A, FRG2C, GOLGA6B, USP1, NDUFAB1, MMS19, PPAN-P2RY11, EMC7, ZNF431, ZNF285,
NDUFAF1, MAP2K4, ATP5PD, MOB4, UGT2B15, ATL2, ATP5PB, DEFB129, PPIE, IFNA4, EMC1, KRTAP5-7, BTBD7, LPGAT1, TIPARP, ANKRD36, CNOT9, SUGT1, GABPB1, ESCO2, COQ4, ISCA1, BARD1, UQCRQ, UBE2N,
LCE1C, CFAP47, RBM18, HSPD1, DDX11, MRPS33, CNTNAP3B, FAM133A, NOP53, RTRAF, MBD3L3, ITGAV, PTK2, UBA5, ERLN, TTC19, NACA, FAM133B, HIKESHI, KDSR, MCPH1, ARL1, UGT1A5, SURF6, ACTR3,
IFNA21
